Organism: Homo sapiens
Source: Harmonizome dataset GO Biological Process Annotations 2025
Set type: biological process
Association: gene-biological process associations from curated gene annotations
Measurement: association by literature curation

Genes (43):
H1-2 CGAS SENP3 FBH1 POLK BLM H1-3 PARPBP SMCHD1 H1-10 SHLD2 C1QBP MAD2L2 CSNK2A2 UBQLN4 KMT5A ABL1 MAGEF1 MSH3 PARP3 FANCB H1-4 ZSCAN4 H1-0 H1-7
LRIF1 RADX MSH6 TERF2IP H1-8 H1-1 RTEL1 HELB SHLD3 RMI2 PLK1 KAT5 SHLD1 H1-6 KLHL15 H1-5 TP53BP1 MSH2

Gene set: negative regulation of DNA recombination
Any process that stops, prevents, or reduces the frequency, rate or extent of DNA recombination. (Gene Ontology, GO_0045910)
Link: http://amigo.geneontology.org/amigo/term/GO:0045910
